Organism: Caenorhabditis elegans
Source: Gene Ontology annotations
Aspect: biological process
Evidence codes: IBA biological aspect of ancestor

Genes annotated directly (1):
- tbcd-1 (Tubulin-specific chaperone D): involved in, IBA

GO term: bicellular tight junction assembly
The aggregation, arrangement and bonding together of a set of components to form a tight junction, an occluding cell-cell junction that is composed of a branching network of sealing strands that completely encircles the apical end of each cell in an epithelial sheet.
Identifier: GO:0070830
Synonyms: tight junction formation
Parent terms: is a tight junction assembly; part of apical junction assembly
